Organism: Rattus norvegicus
Source: Alliance of Genome Resources disease annotations
Evidence codes: IEA electronic annotation

Associated genes (1):
- Eno2 (enolase 2): marker via orthology, IEA based on ENO2 (Hsa)

Further genes annotated to more specific terms (49):
- Acvr1b (activin A receptor type 1B)
- Apoa1 (apolipoprotein A1)
- Apoc3 (apolipoprotein C3)
- Atm (ATM serine/threonine kinase)
- Atrx (ATRX, chromatin remodeler)
- Axin2 (axin 2)
- Bcl2 (BCL2, apoptosis regulator)
- Ccnd1 (cyclin D1)
- Cd68 (Cd68 molecule)
- Cdkn1b (cyclin-dependent kinase inhibitor 1B)
- Chrna3 (cholinergic receptor nicotinic alpha 3 subunit)
- Chrna5 (cholinergic receptor nicotinic alpha 5 subunit)
- Chrna9 (cholinergic receptor nicotinic alpha 9 subunit)
- Chrnb4 (cholinergic receptor nicotinic beta 4 subunit)
- Csf1r (colony stimulating factor 1 receptor)
- Cyp24a1 (cytochrome P450, family 24, subfamily a, polypeptide 1)
- Dnmt3b (DNA methyltransferase 3 beta)
- E2f1 (E2F transcription factor 1)
- Eef2 (eukaryotic translation elongation factor 2)
- Fat1 (FAT atypical cadherin 1)
- Fgfr3 (fibroblast growth factor receptor 3)
- Foxa1 (forkhead box A1)
- Grp (gastrin releasing peptide)
- Hbb-b1 (hemoglobin, beta adult major chain)
- Hbb-bt (hemoglobin, beta adult t chain)
- Hbbl1 (hemoglobin subunit beta like 1)
- Hspa1b (heat shock protein family A (Hsp70) member 1B)
- Itgb1 (integrin subunit beta 1)
- Kdm6a (lysine demethylase 6A)
- Kmt2d (lysine methyltransferase 2D)
- Lama3 (laminin subunit alpha 3)
- Lamb3 (laminin subunit beta 3)
- Lamc2 (laminin subunit gamma 2)
- Max (MYC associated transcriptional regulator X)
- Mthfr (methylenetetrahydrofolate reductase)
- Mtor (mechanistic target of rapamycin kinase)
- Pbrm1 (polybromo 1)
- Pik3r1 (phosphoinositide-3-kinase regulatory subunit 1)
- Prlr (prolactin receptor)
- Ptk2 (protein tyrosine kinase 2)
- Rad52 (RAD52 DNA repair protein)
- Rarb (retinoic acid receptor, beta)
- Ret (ret proto-oncogene)
- Rictor (RPTOR independent companion of MTOR, complex 2)
- Skp2 (S-phase kinase associated protein 2)
- Spa17 (sperm autoantigenic protein 17)
- Tp73 (tumor protein p73)
- Trpa1 (transient receptor potential cation channel, subfamily A, member 1)
- Xpo5 (exportin 5)

Disease: neuroendocrine carcinoma
A carcinoma that derives from neuroendocrine cells.
Identifier: DOID:1800
Synonyms: neuroendocrine carcinomas
Parent terms: is a neuroendocrine tumor; is a carcinoma
Child terms with annotated genes: Merkel cell carcinoma (3); lung small cell carcinoma (44); Medullary Carcinomas (2)
